SBC-5
Homo sapiens, Harmonizome dataset COSMIC Cell Line Gene CNV Profiles

Set type: cell line
Association: gene-cell line associations by copy number variation of gene across cell lines
Measurement: copy number variation by microarray

Low copy number (10):
DLG2, NR2F1-AS1, CADM2, CYP2A6, USP17L2, USP17L7, ZNF737, MACROD2, MACROD2-AS1, ZNF826P
